Organism: Homo sapiens
Source: ChEA3 tissue library, muscle
Content: genes co-expressed with the factor in samples of this tissue

Co-expressed genes (300):
SETD2, NIPBL, ARID2, ANKRD17, ALMS1, PHIP, TNRC6B, ATAD2B, KMT2A, USP34, DICER1, BAZ2B, ATF7IP, ZNF292, ASH1L, SCAF11, NF1, TET2, KMT2C, BDP1, NCOR1, MGA, HMBOX1, LCOR, CHD9,
RSF1, HELZ, POU2F1, BRAF, HECTD4, PHF3, ZBTB37, KMT2E, CPLANE1, ATRX, NHLRC2, UBN2, KAT6A, SCAF8, LNPEP, MDM4, NR2C2, AKAP9, QSER1, MED13L, BLTP1, GAPVD1, BRD10, GPATCH2L, PHC3,
BRWD1, EMSY, RBM12B, RALGAPA1, UTRN, CHD7, BIRC6, WDFY3, DMXL1, MYSM1, HNRNPRP1, MYO9A, MLLT10, NCOA2, SYNRG, ZNF782, ZNF236, PRR14L, ERCC6L2, NAA25, EP300, ZNF407, ZNF652, LRCH3, DMTF1,
INO80D, PIAS1, APC, RAPGEF6, KANSL1, ZNF141, MKLN1, LONP2, ATXN2, UBR5, NSD1, MBD5, CHD6, CEP95, CEP350, LRIG2, ZNF507, LRBA, RP11-33B1.1, RANBP2, AGO3, MED13, HUWE1, BOD1L1, PDS5B,
ANKRD12, DOP1A, LRP6, MTR, ZNF587, WDR33, ZNF721, TAS2R30, ARHGAP5, ZNF644, MPHOSPH9, ZBED6, ZNF638, FAM135A, ZNF814, AAK1, TUT4, CENPC, VPS13C, NKTR, PPP6R3, ANKRD36, NFAT5, ZDBF2, DMD,
ANKRD36B, ZNF606, TRIM33, HEATR5B, PCM1, ARFGEF1, ARID1B, FILIP1, CHD2, LRRTM3, RICTOR, SSBP2, SENP6, TRIP12, LATS1, DDX6, RP11-82O19.2, GARNL3, GDAP2, MDN1, MRTFB, PBRM1, MARCHF6, RC3H1, HOOK3,
MON2, SHPRH, SON, TAF1, PIKFYVE, CCDC66, KAT6B, ANKHD1, ATXN7, SPG11, PPP1R9A, RFX3, SLC60A2, CLOCK, PRRC2C, FBXL20, CRYBG3, DLG2, KDM5A, CEP192, MAK, TNRC6A, SP1, WNK1, CDK13,
SYNE1, CRLF3, PSMD10P1, ZBTB20, ZNF81, TTBK2, CAMSAP2, KANSL1L, RAB11FIP1P1, RP11-311B14.1, RAPGEF2, ASXL2, SYT2, ZNF264, PRH2, ZNF91, C6orf163, VPS13B, NSD3, ZNF780B, UBR4, RP11-820K3.2, PCF11, ELK4, TAS2R18P,
RP11-454F8.2, NPAT, RUNX1T1, DENND4C, NBEA, RP11-274B21.1, ARHGEF12, RRP8, PIAS2, ZNF808, HIPK3, N4BP2L2, ELF2, ZFYVE16, ATG2B, VPS13A, HYCC2, BTBD7, C2CD5, RP11-1023L17.1, BMPR1A, CACYBPP1, TNIK, ICE1, ZNF207,
SCAI, RALGAPA1P1, RTTN, ZNF460, EPC1, GATAD2B, RP11-415D17.1, ANKRD26, VPS13D, ZNF254, DDX18P1, DGKH, RFX7, NBEAL1, PLEKHM3, XRN1, CEP295, PROX1, ANKRD36C, RREB1, ZKSCAN8, ZNF594, WDR7, RP11-358D17.1, RSBN1L,
SETX, ACVR2B, GOLGB1, ZC3H14, AC092881.1, MYCBP2, PTBP2, RIF1, LCORL, TULP4, ZNF587B, YLPM1, TPR, CLASP1, PRSS48, AP000769.1, ZNF552, SNX27, MPDZ, CARF, FANCC, ICE2, RP11-342L8.2, ZNF573, GIGYF2,
PBX1, PCDHGA8, SMG1P5, SLK, GSK3B, ZNF75BP, EFCAB13, CDK12, ERC1, AKAP13, ZC3H11A, XPNPEP3, ZNF8, USP37, HTR1DP1, RNPC3, TAS2R15P, AMELX, NOL9, ZNF44, ZNF431, ZNF43, TTN, KDM4C, POGZ

Transcription factor: BPTF (bromodomain PHD finger transcription factor)
